mmu-miR-324-3p
Mus musculus, DIANA-TarBase v9

Targets supported by HITS-CLIP (28):
- Ahcyl (adenosylhomocysteinase like)
- Cotl1 (coactosin like F-actin binding protein 1)
- Cpb2 (carboxypeptidase B2)
- Ctnnb1 (catenin beta 1)
- Dnajb14 (DnaJ heat shock protein family (Hsp40) member B14)
- Dusp1 (dual specificity phosphatase 1)
- Ets2 (Ets proto-oncogene 2, transcription factor)
- Fli1 (Fli1 proto-oncogene, ETS transcription factor)
- Flvcr1 (feline leukemia virus subgroup C cellular receptor 1)
- Fndc3a (fibronectin type III domain containing 3A)
- Furin (furin, paired basic amino acid cleaving enzyme)
- Gse1 (genetic suppressor element 1, coiled-coil protein)
- Hsd3b7 (hydroxy-delta-5-steroid dehydrogenase, 3 beta- and steroid delta-isomerase 7)
- Ing4 (inhibitor of growth family, member 4)
- Kmt2e (lysine (K)-specific methyltransferase 2E)
- Mknk2 (MAP kinase-interacting serine/threonine kinase 2)
- Nr1d2 (nuclear receptor subfamily 1, group D, member 2)
- Pea15a (proliferation and apoptosis adaptor protein 15A)
- Peak1 (pseudopodium-enriched atypical kinase 1)
- Pigt (phosphatidylinositol glycan anchor biosynthesis, class T)
- Pnrc1 (proline-rich nuclear receptor coactivator 1)
- Prrc2a (proline-rich coiled-coil 2A)
- Pum1 (pumilio RNA-binding family member 1)
- Rmnd5a (required for meiotic nuclear division 5 homolog A)
- Rnf2 (ring finger protein 2)
- Sh3pxd2b (SH3 and PX domains 2B)
- Spryd7 (SPRY domain containing 7)
- Stat6 (signal transducer and activator of transcription 6)
